Organism: Arabidopsis thaliana
Source: Gene Ontology annotations
Aspect: biological process
Evidence codes: IBA biological aspect of ancestor

Genes annotated directly (1):
- AT4G20310 (Peptidase M50 family protein): involved in, IBA

GO term: membrane protein intracellular domain proteolysis
The proteolytic cleavage of a transmembrane protein leading to the release of an intracellular domain.
Identifier: GO:0031293
Parent terms: is a membrane protein proteolysis
